GO term: positive regulation of apoptotic process
Species: Sus scrofa
Database: Gene Ontology annotations
Description: Any process that activates or increases the frequency, rate or extent of cell death by apoptotic process.
Identifier: GO:0043065
Synonyms: up regulation of apoptosis; up-regulation of apoptosis; upregulation of apoptosis
Parent terms: is a regulation of apoptotic process; is a positive regulation of programmed cell death
Regulates: positively regulates apoptotic process
Child terms with annotated genes: positive regulation of muscle cell apoptotic process (10); positive regulation of myeloid cell apoptotic process (6); positive regulation of neuron apoptotic process (25); positive regulation of execution phase of apoptosis (12); positive regulation of epithelial cell apoptotic process (4); positive regulation of apoptotic process involved in development (3); positive regulation of leukocyte apoptotic process (12); positive regulation of anoikis (4); positive regulation of fibroblast apoptotic process (5); positive regulation of endothelial cell apoptotic process (12); positive regulation of apoptotic signaling pathway (65)
Aspect: biological process
Evidence codes: IBA biological aspect of ancestor; IEA electronic annotation; IMP mutant phenotype; ISS sequence or structural similarity

Genes annotated directly (7):
- TP53 (tumor protein p53): involved in, ISS
- FOXL2 (forkhead box L2): involved in, ISS
- STAT1 (signal transducer and activator of transcription 1): acts upstream of or within positive effect, ISS
- IGFBP3 (insulin like growth factor binding protein 3): involved in, IEA; ISS
- CLU (clusterin): involved in, IEA; ISS
- WT1 (WT1 transcription factor): involved in, ISS
- MIR92A-1 (microRNA mir-92a-1): involved in, IMP (occurs in cardiac muscle cell) PMID:23897866

Genes annotated directly: involved in, IEA (102):
TNFAIP8, NET1, WNT10B, DAPK1, SFRP4, TNFRSF12A, SFRP1, SCRIB, DCUN1D3, TGFBR1, OLFM1, NEURL1, DDX3X, CTNNB1, NLRP2B, BAX, GADD45A, FOXA1, RBM5, UBE2Z, RRP1B, SFRP2, HRG, BBC3, NCOA1,
FOXO3, IRF5, IFIT2, SIAH1, ATF6, IP6K2, CIDEB, PDCD5, HOXA5, OMA1, DIABLO, IL6, PIP5KL1, SPDEF, CSRNP3, CALHM2, MELK, RBCK1, BCL10, BAK1, TMC8, MAP3K20, BIN1, STPG1, STK17A,
FAS, CYP1B1, SLC27A4, ZNF622, SMPD1, GPLD1, EEF1E1, RIPK2, DNAJA1, EMILIN2, TFAP4, PHLDA2, CLIP3, GZMA, SLIT2, ZNF268, BID, PPID, CASP6, NEUROD1, DAB2IP, DDX20, HTT, RIPK1, RNPS1,
CCAR2, PMAIP1, ABL1, MCU, NGFR, CTLA4, MAP3K5, SAP18, ADAMTSL4, BARD1, PRR7, ITPR1, TNF, CRADD, UTP11, SCIN, RNF122, USP27X, FAM162A, CTSD, CASP3, CASP9, MNDA, ATM, TOP2A,
TCTN3, E2F1

Genes annotated directly: involved in, IBA (19):
A0A8W4FFE5, TFPT, BCL2L2, BCL2L10, A0A287AS79, LATS1, LATS2, LOC100737977, HTRA1, MAP3K10, SAV1, LOC100624226, KDSR, MTCH2, JMY, STK3, CASP1, BCL2L1, ZBP1

Genes annotated directly: involved in, ISS; IEA (5):
- RACK1 (receptor for activated C kinase 1)
- FOXO1 (forkhead box O1)
- F2R (coagulation factor II thrombin receptor)
- SOX4 (SRY-box transcription factor 4)
- MLLT11 (MLLT11 transcription factor 7 cofactor)

Genes annotated directly: involved in, IBA; IEA (17):
- BCL2L11 (BCL2 like 11)
- ACRBP (acrosin binding protein)
- HRK (harakiri, BCL2 interacting protein)
- HTRA2 (HtrA serine peptidase 2)
- DUSP6 (dual specificity phosphatase 6)
- TRIM35 (tripartite motif containing 35)
- BMF (Bcl2 modifying factor)
- AIFM2 (AIF family member 2)
- DAPK3 (death associated protein kinase 3)
- TGM2 (transglutaminase 2)
- STK4 (serine/threonine kinase 4)
- SPHK2 (sphingosine kinase 2)
- MTCH1 (mitochondrial carrier 1)
- BAD (BCL2 associated agonist of cell death)
- BOK (BCL2 family apoptosis regulator BOK)
- UBD (ubiquitin D)
- CASP2 (caspase 2)

Genes annotated directly: involved in, IEA; IBA (6):
- A0A5G2QRP7
- BNIP3 (BCL2 interacting protein 3)
- BNIP3L (BCL2 interacting protein 3 like)
- KLHL17 (kelch like family member 17)
- PHLDA1 (pleckstrin homology like domain family A member 1)
- PHLDA3 (pleckstrin homology like domain family A member 3)

Further genes annotated to more specific terms (112):
- PIK3CD (phosphatidylinositol-4,5-bisphosphate 3-kinase catalytic subunit delta)
- FADD (Fas associated via death domain)
- MEF2C (myocyte enhancer factor 2C)
- TLE5 (TLE family member 5, transcriptional modulator)
- NCK1 (NCK adaptor protein 1)
- PTRH2 (peptidyl-tRNA hydrolase 2)
- BECN1 (beclin 1)
- STK17B (serine/threonine kinase 17b)
- PERP (p53 apoptosis effector related to PMP22)
- LTA (lymphotoxin alpha)
- IL12A (interleukin 12A)
- IFNB1 (interferon beta 1)
- RPS3 (ribosomal protein S3)
- ANXA1 (annexin A1)
- RPL26 (ribosomal protein L26)
- TNFSF12 (TNF superfamily member 12)
- PIK3CB (phosphatidylinositol-4,5-bisphosphate 3-kinase catalytic subunit beta)
- CD274 (CD274 molecule)
- FASLG (Fas ligand)
- BCLAF1 (BCL2 associated transcription factor 1)
- CD40LG (CD40 ligand)
- PRKCI (protein kinase C iota)
- SOD1 (superoxide dismutase 1)
- PIAS4 (protein inhibitor of activated STAT 4)
- PRELID1 (PRELI domain containing 1)
- NACC2 (NACC family member 2)
- RAPGEF2 (Rap guanine nucleotide exchange factor 2)
- THBS1 (thrombospondin 1)
- BCL2L14 (BCL2 like 14)
- VNN1 (vanin 1)
- RNF183 (ring finger protein 183)
- GSK3A (glycogen synthase kinase 3 alpha)
- FBXW7 (F-box and WD repeat domain containing 7)
- LTB (lymphotoxin beta)
- ADRB1 (adrenoceptor beta 1)
- MYC (MYC proto-oncogene, bHLH transcription factor)
- PAWR (pro-apoptotic WT1 regulator)
- ECSCR (endothelial cell surface expressed chemotaxis and apoptosis regulator)
- SIRT2 (sirtuin 2)
- CASP10 (caspase 10)
- TLR6 (toll like receptor 6)
- LOC641352 (caspase-15)
- TRIM39 (tripartite motif containing 39)
- TFAP2B (transcription factor AP-2 beta)
- BACE1 (beta-secretase 1)
- STYXL1 (serine/threonine/tyrosine interacting like 1)
- FAP (fibroblast activation protein alpha)
- IDO1 (indoleamine 2,3-dioxygenase 1)
- MYBBP1A (MYB binding protein 1a)
- TNFRSF1A (TNF receptor superfamily member 1A)
- CCL3L1 (chemokine (C-C motif) ligand 3-like 1)
- SFPQ (splicing factor proline and glutamine rich)
- TRAF2 (TNF receptor associated factor 2)
- TNFRSF1B (TNF receptor superfamily member 1B)
- HSPD1 (heat shock protein family D (Hsp60) member 1)
- ADIPOQ (adiponectin, C1Q and collagen domain containing)
- POU2F2 (POU class 2 homeobox 2)
- BCAP31 (B cell receptor associated protein 31)
- SOD2 (superoxide dismutase 2)
- ADRB2 (adrenoceptor beta 2)
- SP1 (Sp1 transcription factor)
- CASP14 (caspase 14)
- F1SV36
- G0S2 (G0/G1 switch 2)
- PTGIS (prostaglandin I2 synthase)
- NUPR1 (nuclear protein 1, transcriptional regulator)
- ZC3H8 (zinc finger CCCH-type containing 8)
- INHBA (inhibin subunit beta A)
- TP53BP1 (tumor protein p53 binding protein 1)
- RGCC (regulator of cell cycle)
- ATF3 (activating transcription factor 3)
- PLA2R1 (phospholipase A2 receptor 1)
- CCL2 (chemokine (C-C motif) ligand 2)
- LCK (LCK proto-oncogene, Src family tyrosine kinase)
- PML (PML nuclear body scaffold)
- AGT (angiotensinogen)
- IL12B (interleukin 12B)
- TRAF7 (TNF receptor associated factor 7)
- CASP7 (caspase 7)
- MSX1 (msh homeobox 1)
- TP63 (tumor protein p63)
- CYLD (CYLD lysine 63 deubiquitinase)
- ATF4 (activating transcription factor 4)
- CD40 (CD40 molecule)
- RHOA (ras homolog family member A)
- IFNG (interferon gamma)
- WWOX (WW domain containing oxidoreductase)
- PLA2G1B (phospholipase A2 group IB)
- TGFB2 (transforming growth factor beta 2)
- WNT5A (Wnt family member 5A)
- CDKN2A (cyclin dependent kinase inhibitor 2A)
- ING5 (inhibitor of growth family member 5)
- E2F3 (E2F transcription factor 3)
- PLCG1 (phospholipase C gamma 1)
- PCSK9 (proprotein convertase subtilisin/kexin type 9)
- TNFSF11 (TNF superfamily member 11)
- PAK2 (p21 (RAC1) activated kinase 2)
- F1SV37
- TLR4 (toll like receptor 4)
- CASP8 (caspase 8)
- FIS1 (fission, mitochondrial 1)
- S100A8 (S100 calcium binding protein A8)
- GSDME (gasdermin E)
- PRNP (prion protein)
- NKX3-1 (NK3 homeobox 1)
- MFN2 (mitofusin 2)
- AGTR2 (angiotensin II receptor type 2)
- F3 (coagulation factor III, tissue factor)
- NOTCH1 (notch receptor 1)
- SIK1 (salt inducible kinase 1)
- DLC1 (DLC1 Rho GTPase activating protein)
- TGFB1 (transforming growth factor beta 1)
